proline dipeptidase activity
Bos taurus, Gene Ontology annotations

Catalysis of the reaction: H2O + a dipeptide with proline at the C-terminal = L-proline + a standard alpha amino acid.

Identifier: GO:0102009
Parent terms: is a dipeptidase activity
Aspect: molecular function
Evidence codes: IEA electronic annotation

Genes annotated directly (1):
- PEPD (peptidase D): enables, IEA
